Organism: Homo sapiens
Source: Enrichr library PheWeb 2019
Set type: genes mapped to variants associated with a trait
Resource: http://pheweb.sph.umich.edu/

Genes (32):
ARMC2, ATG4C, CALN1, CAMKK1, CCSER1, DSCAM, FOLH1, GOPC, HAS1, KDM3B, KIAA0825, MINDY3, NDEL1, OPRD1, OR4C12, OR4C13, OR4C46, PSMD8, PTPRU, RBBP6, RNF222, RPGRIP1L, RPS6KA3, SRSF4, STXBP6,
TAF12, TAMM41, TCF23, TEK, TENM3, TNFAIP2, ZNF594

Gene list: Disorders of coccyx
